GO term: L-glutamate catabolic process
Species: Mus musculus
Database: Gene Ontology annotations
Description: The chemical reactions and pathways resulting in the breakdown of L-glutamate.
Identifier: GO:0006538
Synonyms: glutamate breakdown; glutamate catabolism; glutamate degradation; glutamic acid catabolic process; glutamic acid catabolism
Parent terms: is a glutamate metabolic process; is a amino acid catabolic process; is a dicarboxylic acid catabolic process; is a proteinogenic amino acid catabolic process
Aspect: biological process
Evidence codes: IBA biological aspect of ancestor; IDA direct assay; IEA electronic annotation; IGI genetic interaction; IMP mutant phenotype; ISO sequence orthology

Genes annotated directly (12):
- Oat (ornithine aminotransferase): involved in, IMP PMID:7550347
- Rimkla (ribosomal modification protein rimK-like family member A): involved in, IDA PMID:20657015; IEA
- Pycr1 (pyrroline-5-carboxylate reductase 1): involved in, IGI with Pycr2 PMID:33734376; IEA
- Got2 (glutamatic-oxaloacetic transaminase 2, mitochondrial): acts upstream of or within, IDA PMID:4193185 | involved in, IDA (part of L-glutamine catabolic process) PMID:4193185
- Pycr3 (pyrroline-5-carboxylate reductase 3): involved in, ISO PMID:23024808
- Rimklb (ribosomal modification protein rimK-like family member B): involved in, IDA PMID:20657015; IEA
- Aldh18a1 (aldehyde dehydrogenase 18 family, member A1): involved in, IDA PMID:10037775
- Gad1 (glutamate decarboxylase 1): involved in, ISO
- Glud1 (glutamate dehydrogenase 1): involved in, IMP PMID:39121856; IBA
- Glul (glutamate-ammonia ligase): involved in, IMP PMID:39541460
- Got1 (glutamic-oxaloacetic transaminase 1, soluble): acts upstream of or within, IDA PMID:4193185
- Pycr2 (pyrroline-5-carboxylate reductase family, member 2): involved in, IGI with Pycr1 PMID:33734376; IEA
